# Oxotremorine M

Organism: Homo sapiens
Source: DSigDB
Evidence: ChEMBL activity

Targets (1):
- EHMT2 (euchromatic histone lysine methyltransferase 2): Potency 631.0 nM
